Organism: Homo sapiens
Source: Gene Ontology annotations
Aspect: biological process
Evidence codes: IEA electronic annotation; ISS sequence or structural similarity

Genes annotated directly (1):
- SIX3 (SIX homeobox 3): involved in, ISS; IEA

GO term: lens fiber cell apoptotic process
Any apoptotic process in a lens fiber cell. Lens fiber cells are elongated, tightly packed cells that make up the bulk of the mature lens in a camera-type eye.
Identifier: GO:1990086
Parent terms: is a epithelial cell apoptotic process
